Gene list: PAXBP1-AS1
Species: Homo sapiens
Database: Enrichr library lncHUB lncRNA Co-Expression
Set type: genes whose expression correlates most with the named gene across public RNA-seq samples
Resource: https://amp.pharm.mssm.edu/lnchub/

Genes (100):
- ADAM22 (ADAM metallopeptidase domain 22)
- ADGRB3 (adhesion G protein-coupled receptor B3)
- AGO3 (argonaute RISC catalytic component 3)
- AKAP11 (A-kinase anchoring protein 11)
- APC (APC regulator of Wnt signaling pathway)
- ARHGEF6 (Rac/Cdc42 guanine nucleotide exchange factor 6)
- ARMCX4 (armadillo repeat containing X-linked 4)
- ATCAY (ATCAY kinesin light chain interacting caytaxin)
- CARF (calcium responsive transcription factor)
- CCDC88A (coiled-coil and HOOK domain protein 88A)
- CHD9 (chromodomain helicase DNA binding protein 9)
- CLASP2 (cytoplasmic linker associated protein 2)
- CLCN6 (Cl-/H+ antiporter 6)
- DDHD1 (DDHD domain containing 1)
- DENND5A (DENN domain containing 5A)
- DMTF1 (cyclin D binding myb like transcription factor 1)
- DNAJC18 (DnaJ heat shock protein family (Hsp40) member C18)
- DNAJC27 (DnaJ heat shock protein family (Hsp40) member C27)
- DNM3 (dynamin 3)
- DPP6 (dipeptidyl peptidase like 6)
- ELMO1 (engulfment and cell motility 1)
- EXOG (exo/endonuclease G)
- FAM184B (family with sequence similarity 184 member B)
- FCHSD2 (FCH and double SH3 domains 2)
- FSD1L (fibronectin type III and SPRY domain containing 1 like)
- GNAO1 (G protein subunit alpha o1)
- GPATCH11 (G-patch domain containing 11)
- GPR173 (G protein-coupled receptor 173)
- GPR75 (G protein-coupled receptor 75)
- HMBOX1 (homeobox containing 1)
- ICA1L (islet cell autoantigen 1 like)
- KIAA0408 (KIAA0408)
- KIDINS220 (kinase D interacting substrate 220)
- KIF3A (kinesin family member 3A)
- KLHDC1 (kelch domain containing 1)
- KMT2A (lysine methyltransferase 2A)
- KPNA5 (karyopherin subunit alpha 5)
- LASP1NB (LASP1 neighbor)
- LHFPL4 (LHFPL tetraspan subfamily member 4)
- LRRC37B (leucine rich repeat containing 37B)
- LRRTM2 (leucine rich repeat transmembrane neuronal 2)
- LYRM7 (LYR motif containing 7)
- MADD (MAP kinase activating death domain)
- MBD5 (methyl-CpG binding domain protein 5)
- MKLN1 (muskelin 1)
- NAP1L3 (nucleosome assembly protein 1 like 3)
- NCAM1 (neural cell adhesion molecule 1)
- NKTR (natural killer cell triggering receptor)
- NPIPB9 (nuclear pore complex interacting protein family member B9)
- NR2C2 (nuclear receptor subfamily 2 group C member 2)
- NRXN2 (neurexin 2)
- PAXBP1 (PAX3 and PAX7 binding protein 1)
- PGBD4 (piggyBac transposable element derived 4)
- PHF21A (PHD finger protein 21A)
- PHYHIPL (phytanoyl-CoA 2-hydroxylase interacting protein like)
- PIKFYVE (phosphoinositide kinase, FYVE-type zinc finger containing)
- PLEKHM3 (pleckstrin homology domain containing M3)
- PNISR (PNN interacting serine and arginine rich protein)
- RSKR (ribosomal protein S6 kinase related)
- RUFY2 (RUN and FYVE domain containing 2)
- RUFY3 (RUN and FYVE domain containing 3)
- SCAPER (S-phase cyclin A associated protein in the ER)
- SEC31B (SEC31 homolog B, COPII component)
- SENP7 (SUMO specific peptidase 7)
- SHPRH (SNF2 histone linker PHD RING helicase)
- SUGP2 (SURP and G-patch domain containing 2)
- SYNJ1 (synaptojanin 1)
- TAS2R4 (taste 2 receptor member 4)
- TMEM170B (transmembrane protein 170B)
- TMOD2 (tropomodulin 2)
- TP53BP1 (tumor protein p53 binding protein 1)
- TSC1 (TSC complex subunit 1)
- TSPYL4 (TSPY like 4)
- TSSK4 (testis specific serine kinase 4)
- TTBK2 (tau tubulin kinase 2)
- TTC3 (tetratricopeptide repeat domain 3)
- TUBGCP4 (tubulin gamma complex component 4)
- UNC79 (unc-79 subunit of NALCN channel complex)
- USP34 (ubiquitin specific peptidase 34)
- VN1R1 (vomeronasal 1 receptor 1)
- WDR17 (WD repeat domain 17)
- ZC3H12B (zinc finger CCCH-type containing 12B)
- ZDHHC17 (zDHHC palmitoyltransferase 17)
- ZEB2 (zinc finger E-box binding homeobox 2)
- ZMAT1 (zinc finger matrin-type 1)
- ZNF154 (zinc finger protein 154)
- ZNF25 (zinc finger protein 25)
- ZNF333 (zinc finger protein 333)
- ZNF382 (zinc finger protein 382)
- ZNF445 (zinc finger protein 445)
- ZNF493 (zinc finger protein 493)
- ZNF510 (zinc finger protein 510)
- ZNF519 (zinc finger protein 519)
- ZNF546 (zinc finger protein 546)
- ZNF621 (zinc finger protein 621)
- ZNF660 (zinc finger protein 660)
- ZNF708 (zinc finger protein 708)
- ZNF711 (ZFX family zinc finger ZNF711)
- ZNF84 (zinc finger protein 84)
- ZSCAN30 (zinc finger and SCAN domain containing 30)
